Gene set: positive regulation of mrna 3'-end processing
Species: Homo sapiens
Database: Harmonizome dataset GO Biological Process Annotations 2015
Description: Any process that activates or increases the frequency, rate or extent of mRNA 3'-end processing. (Gene Ontology, GO_0031442)
Link: http://amigo.geneontology.org/amigo/term/GO:0031442
Set type: biological process

Genes (16):
LEO1, ZFP36, TNRC6C, BTG2, CPEB3, CNOT1, CCNB1, TNRC6B, POLR2G, PABPC1, AGO2, CNOT7, PAF1, CDC73, NCBP1, TOB1
